Organism: Homo sapiens
Source: Harmonizome dataset ENCODE Histone Modification Site Profiles
Set type: histone modification site profile
Association: gene-histone modification site profile associations by modification of histone near gene in cell line
Measurement: histone DNA-binding by ChIP-seq

Genes (2162):
BRINP1, ABCF3, BORCS7, ARL2, ACSL6, C2orf81, BCAP31, ANKIB1, BPHL, MICOS13, ACSL1, CCDC180, ATP6V1D, ASB8, MOSMO, ODAD1, CALCA, APOBEC3F, BHMT, BTN3A3, ACTR6, CDKN2A-AS1, ARK2N, NDUFAF8, C6orf62,
ACADVL, CCP110, ACAD10, ADRM1, ANKRD52, ACBD6, ARHGAP22, ANKRD22, ACVR2A, CEP250, ARAP2, CDC40, AKAP12, ARX, C14orf119, AIRIM, CCND2, ATP8B3, BDH2, ALDOC, CCDC127, C5orf46, BOLA1, ACVR2B, C3orf52,
BCAP29, TEDC1, CCT6A3P, ASGR1, ALG3, ABHD18, CCNJ, HROB, ANKRD33B, ALG9, ASH2L, SPACA9, ATF6B, UQCC6, BCOR, CCDC25, CADM2, ASTE1, BABAM2, ARL15, ARFGAP3, CCDC120, BTBD8, ARMCX1, AVEN,
ABCA7, ANGPTL4, C11orf87, CDIN1, CALR, BMAL2, AVPR2, C12orf57, CAMTA1, YJU2, ABCC6P1, AP1S1, AGL, BIRC2, CEBPZ, CASC15, BNIP3L, APOL2, ANKH, CCDC78, CAMK2N2, ACTR1A, CALCB, C5orf52, ARFGEF3,
ACADS, ABHD6, ARHGAP42, CCT8, CD1D, ALDH3A1, PGCKA1, CCDC157, SPMIP4, ANO4, ARHGEF18, ATP1B3, BROX, ARHGEF2, CELF1, BMP2, CENPS-CORT, ATP5MJ, C1QTNF2, C7orf57, CPAP, RMP64, B2M, C2orf69, BATF,
CDR2L, AKIP1, ABCG2, APCDD1, C8orf76, C3orf49, CFAP73, BMP8A, ABCF2, ODAPH, ATG7, ARFIP1, CALCRL, ADAP1, ARHGEF39, B4GALT5, AP1B1, ATP1A1-AS1, CARD6, AP5M1, AHSA1, ACADL, BLOC1S3, AQR, AXIN1,
CIMIP5, ARSK, ARHGEF26, BLVRB, CEP350, ARPC3, ACTG1, BARHL1, BABAM1, BOLA3-DT, PALM2AKAP2, ACAD8, C11orf65, ANKAR, ADORA3, CCDC88A, RLIG1, ATP10A, BYSL, CDHR1, ACSS1, CCT3, COXFA4L3, BARX1, ALOX12,
C3AR1, HDIP1, CDK4, CACFD1, CARD19, BDP1, BSCL2, CCDC74B, ASCC3, FAAP24, AKAP4, AHCY, CENPC, CDC123, ASAP3, ABCC13, ASB16-AS1, ACOX3, AGTR1, ADSS2, BPNT1, C1QTNF4, AFMID, APEH, ASL,
AZIN2, CCDC169-SOHLH2, ABCG4, AKT1S1, CAPS, BRAF, ACAT2, APOC4, CACNB4, CCDC47, ACAP2, ARPIN-AP3S2, CDC37L1, ARID5A, CD72, APOO, ANP32A, ACAP3, ATP8B5P, CASK, BORCS6, EPCIP-AS1, ALG2, C19orf73, ADHFE1,
ACSF3, CCNB2, AUTS2, CD70, CDKL1, CATSPERG, B3GNT7, ARMH1, BMP8B, C11orf24, ARNT2, CFAP161, ALKBH1, A2ML1, BTRC, CENPE, ANKRD2, ART4, RPP38-DT, BCL2A1, ADORA2A-AS1, CCT5, ALDH2, CDO1, CDK11A,
ATXN7L3, C19orf12, CA9, BAZ1B, ADPRM, LINC02872, BRPF1, AUP1, ARL5C, BRCC3, CDKN2C, CD4, C5orf63, ANKRD40, ADNP2, CCDC138, LIAT1, ANKRD46, SVBP, C11orf58, C16orf86, ARHGAP17, MRNIP, AK5, BTNL8,
CCDC77, ADGRG1, ABCA3, ADAMTS5, CDC20B, ACY3, ASPHD1, CBX6, C1orf216, C12orf56, ADAP2, ATXN1L, AIMP1, BBS9, CD58, CCDC117, BRAP, CAPN5, AMZ2, CFAP206, AKAP10, POPDC1-AS1, SHFL, CDC25B, C19orf48P,
CYREN, CBLB, C10orf67, ODAD3, ARL5B, AASDHPPT, BDNF, ARL6IP5, ARFIP2, CIMAP2, MAIP1, ATPAF1, BOD1L1, ANAPC13, ACOT13, ADCY1, ARAP3, GPRASP3, CDT1, ARMCX4, ATG4C, ATP6V0CP3, ASNS, DEPP1, TMEM267,
ACVR1B, CENPM, CDK5R1, CADM4, CD248, B3GALT2, PEX39, AHCYL1, AATF, CAMK2B, C1orf174, AMOTL1, ADAM33, CAMLG, BMAL1, ANKRD45, ATAD5, CCDC107, CC2D1A, C1orf94, NICOL1, C2orf42, ALG14, CEP295, C3orf80,
APOBEC3G, CDCA7, CCNG1, C1orf35, APEX1, ATXN1, BRD4, RNF32-DT, BANP, CARNS1, CASD1, C5orf34, ANXA1, ARHGEF3, ANAPC15, BGLAP, AIG1, BRWD1, ABCD2, C2CD2, ADRA1B, CBR3, ANOS1, ARFGAP1, BNIP1,
AKAP7, ATOX1, ABCB6, B4GALT2, CD8A, CCNT1, CAD, BEND6, AREL1, CASP10, C1QTNF1, AKR1B15, ADAM19, CASC2, ASF1B, BARHL2, BRIX1, CAPNS2, ATP6V1F, CDH23, APOA1, BTBD10, CDKN2AIP, ATP2C2, ODR4,
ATXN2L, ANKRD26P3, AAR2, LINC01621, PEAK3, POPDC1, ATP6V1C1, CCDC175, ASIC1, ANKRD63, ABHD14A, ABCA2, C15orf40, CEACAM1, CDCA4, CCDC144CP, APOC4-APOC2, CBX2, ADIPOR2, ATG4A, ADCY2, APBB3, C1orf220, CDC42EP5, AKR1A1,
CACTIN-AS1, C12orf60, AXIN2, ACP2, ATG10, ATL1, CAMSAP1, ARHGAP33, ANGEL2, CFAP410, ANXA11, CCDC122, ABCB4, ARHGAP10, ATP5F1A, AIMP2, SPMIP5, ALOX5, ATM, ACD, C11orf96, ARHGAP32, ALG10B, ATF2, BDNF-AS,
CCDC66, CCDC136, CCDC7, BICDL2, CCDC150, ALDH4A1, ADISSP, ANKRD33, CCDC32, ADAMTS12, ATP11B, ALCAM, AKIRIN1, C1QL1, CD83, CDH12, CCL2, BICD1, AIFM1, ARHGEF19, APAF1, CD55, CDC42SE2, AGPAT5, CCDC43,
ATP2A1, ADCY8, CDC73, BAP1, ANKK1, ATXN7L3B, ARHGAP24, ADORA2B, CCDC90B, CDC23, C9orf78, C1orf53, C12orf42, CDC42SE1, FERRY3, CCSER1, C11orf91, ALKBH3, BCL2L2, CENPBD1P, ARIH1, B4GALT3, ARF4, CD164, AHCYL2,
AFF1, AP2A1, ACY1, ACTR2, BCO2, AAGAB, C4orf51, ACVR1C, AGK, CA3, ATP6V0A2, ANKRD31, CC2D2A, BBOX1, ABHD8, CASP9, AGAP1, ABHD1, CCDC92, AGBL3, BARX2, ALDH1L2, BCHE, CA8, CDC34,
ADGRF3, BRF1, BLOC1S6, ACTBL2, ASRGL1, ARHGEF25, CCT6A, AEBP2, CFAP276, C2CD5, AKT3, RAB5IF, CD200, APOBEC3D, DCPH1, CA11, ARL11, CCDC71, ANKS3, ACP3, CAPN1, CAPN2, CCDC121, CACNA1F, CD46,
CACNA1E, AKAP5, ADGRG7, CFAP184, ALDH1B1, ADCY6, CCNK, ATF4, TRAPPC14, BRD3, CDC26, AAK1, CEP164, ATP6V0A1, ARG2, ARL8B, ABCG1, C14orf39, AFG3L2, AP4E1, BFAR, ARID2, ATXN10, ATP6V0E1, CEP112,
CDK5RAP3, ADH5, ANO3, CD79B, ATP5MF-PTCD1, ANKRD18B, CDKL4, ANK3, CELF4, BEND4, ADPRH, CDK5RAP1, ATP13A1, ALDH16A1, AZIN1, ATP13A4, AIFM3, ALS2CL, AR, CBX8, ARHGAP27, ADAMTSL4, HIKESHI, ALDH18A1, B4GALNT1,
ATP7A, AMIGO1, C1orf56, C18orf54, ARHGAP44, CFAP300, CRYBG2, AIRE, BHMT2, ADAMTS14, AXDND1, C10orf88, CDKL3, CDK18, CASP7, CCDC63, ANKRD36B, C1orf159, BBS10, BLOC1S4, CEL, ANKS1A, APBA3, CCDC81, CDK2AP1,
CDK15, CDK9, ATG16L1, CADPS, ATG4D, BCAT1, CCDC59, ASAP1, BRF2, ATRNL1, ARIH2, BBIP1, ARPP19, AMOT, CCNG2, ARMCX5-GPRASP2, ABLIM1, ADGRG6, CIMIP6, ARMH4, AP3M2, ATXN7L1, ANKRD20A3P, APTX, CD82,
C16orf46, ATOH1, AAA1, AQP9, CDH8, CELF5, ALG13, CCT6A2P, ARL10, BCL2L2-PABPN1, ADAMTSL1, METTL26, AK2, ASS1, RMC1, CACHD1, ADAMTSL5, C7orf25, BAX, ALG8, CENATAC, ANLN, ASB6, MTRES1, ADNP,
ADCK2, ADGRV1, APOL1, LINC02908, C18ORF21, INSYN1, ADM, AP4S1, BIRC3, CDC20, CDC25A, ADAMTS15, CCNA2, ARHGAP23, C14orf132, CCDC3, ATP12A, AP4M1, ADAMTS7, ANKRD53, ADAMTS1, ANP32B, ATP10D, AQP3, BCR,
ARL2BP, ARF3, APOBEC3H, AMT, C19orf25, WASHC3, A4GALT, CARD18, CCDC174, CDKAL1, BAZ1A, CCNC, ARVCF, BCCIP, ATP8A2, C17orf100, KCNJ5-AS1, C4orf36, CATSPER2P1, ATAD1, ACTRT3, CEP192, CDH6, CCAR2, ACTR10,
CCDC185, ATF7IP2, ACAA2, ODAD2, BRI3BP, PVALEF, ABT1, ARMC10, ADGRE5, BLM, ATAD2B, CFAP95, BARD1, ARHGAP19-SLIT1, CCDC85A, CACNG4, BCL10, CAMK2N1, BRSK2, ANKRD20A8P, BCL9, CDC42EP2, CCT2, KYAT3, ANKS1B,
CDCA8, ANKRD13D, CEACAM5, AP3S2, AOPEP, ACKR4, CDKL5, CAMK2G, CCDC18, BTG2, CCDC146, C19orf44, ASNSD1, ATXN2, AMPH, AKAP13, CCNO, ATP8B1, CCNE2, CACNA1C, C2CD3, ACMSD, CFAP20DC, C12orf43, ADORA1,
AKR1C1, B3GAT1, AP1S3, CCDC124, BRD9, C22orf39, ANO10, ADPRS, AHCTF1, BMP4, BEAN1, TIMM29, C8orf44, ALG6, ASCL1, CACNA2D2, CAND2, BACE1, ARFGAP2, ACOT9, NCBP3, ACO1, BOC, C8orf58, CDH2,
ATP13A2, ATP6V1B2, AMN, CCT4, SPATA31G1, ABHD14A-ACY1, ADAMTS4, ATRX, CENPA, CD9, SPOUT1, FLACC1, ANKDD1A, AP1AR, ATP6V1A, C1S, ABCB8, CDHR2, CDCA5, CCDC69, ANTXR2, ARC, ADA, CCDC177, ALOX12P2,
COQ8A, ASTN2, ADARB2, ANKRD18A, ALKBH8, AK7, BMS1, BRINP2, C17orf75, BCRP2, ANKRD24, BAK1, ANKLE1, CDK12, CAPNS1, ADIRF, BMPR1B, ABCA12, SAMTOR, ACOT12, CATSPERE, B3GNT8, AAAS, CBR4, ANXA7,
ATG13, ANKLE2, AVP, ARMCX3, ACTN3, CFAP418, ATF5, STMP1, ASB9, CALR3, ADAMTS20, ARV1, ATP5F1C, ALYREF, B3GNT9, ALG5, ASAH2B, BTBD7, ATG2B, ANKRA2, ABHD13, BST2, CENPK, CCDC160, FAAP20,
ALDH1L1, AUNIP, AFAP1L1, AAMDC, CAB39, ADGRA2, GON7, NAXE, CECR2, CADPS2, ARSJ, ATXN7, GET3, ANKRD65, ECRG4, ABCD4, CCS, REX1BD, ARL4D, CD2BP2, C1QL4, CASKIN2, AGGF1, ATPAF2, C1GALT1C1,
ATR, AP2A2, CFAP119, ANGEL1, ATP2A3, ANKRD34C, ATMIN, CARM1, ANKRD1, C1D, AARS1, CCNF, ADGRG2, ATRAID, ASB1, AKT2, CENPH, ZNG1E, ACTR3B, BZW1, TEDC2, C2orf68, CCDC178, AP2S1, CDH18,
CCDC167, AMZ2P1, ATP1A3, ADPGK, BCKDK, CABLES1, CCDC39, ARHGAP11A, CALCOCO1, B4GALNT2, BST1, AARS2, CEP135, RIMOC1, ARRDC2, C21orf91, CFAP210, LINC02693, CBL, ATP8B2, ASPN, BBLN, ACOXL, ABCC4, ARL1,
LINC02897, ACKR3, CACNA1D, TRIR, CDCA3, CASP4, ARPC4, C1orf210, ARCN1, KNL1, RUSF1, ATP1B1, ATP5MG, ALKBH4, ACVR1, BATF2, BAALC, CCDC12, MTRFR, ALKBH2, CDKN3, CCM2, CDH4, ACVRL1, ASB5,
ASPSCR1, ATP9A, BRCA1, BRIP1, ASB2, BMI1, ALDH7A1, BMPR2, AGFG1, CDC42BPA, ATP5PF, CD24, GRK3, CCDC57, ADAMTS19, CASP2, BMF, CEBPA, C2orf72, CBLN2, PCOTH, BLOC1S5-TXNDC5, ADD2, BUD31, ATL2,
ANTXR1, BRWD3, BLMH, C15orf62, C11orf52, APOA5, ADGB, C1orf50, BICDL1, AQP5, CA2, CDH24, ALPK1, ARL3, CABIN1, BCL2L12, CENPO, CDK11B, CCNDBP1, CENPP, MIX23, ANP32E, AFF4, BEND5, BSN-DT,
BOK-AS1, AACS, ADI1, ACTC1, ARPC4-TTLL3, C9orf163, QTGAL, ARNT, ASTN1, C3, ATP6V0E2, ACP1, CARD9, CDA, CELSR1, DRC2, BTN2A2, ATG101, ATG12, ANKEF1, CCNL2, ACER3, ACSM3, TMEM121B, CACNA1G,
AP5Z1, ACOX1, CZIB, CACNB2, CDRT15P3, CDK14, ADSL, BBS2, ABHD10, AP1M1, BCL7B, ARHGAP6, ARHGAP18, ADAM15, CCT6B, ARAF, WDCP, CAPN6, BOP1, CDX2, ANXA2P2, C20orf203, AFF2, ATP11A, CBX4,
ANKRD42, C6orf118, CDK8, C1QL3, CCDC61, CCDC149, ART3, ACADSB, ADAMTS8, CALB2, ASF1A, ABCB9, ALAD, CALML3, CAMSAP3, PAK6-AS1, KICS2, CBX3P2, BCL6B, ABHD11, XTBD1, ADRB1, CASP8AP2, CAST, CAPN7,
BOD1, BCL2L10, LMTK1, CFAP97D1, CASP14, APPL2, CCNT2, CENPL, ADAM9, CCDC30, ABHD12B, ARPC5L, ACTA2, BRD8, ATP5MF, CALM1, CFAP77, ANKHD1-EIF4EBP3, ADCYAP1R1, ARMC3, CACTIN, ATP5PB, ANKS6, DNAAF9, RIOX1,
ASB3, BBX, CBLC, ACTL6A, ABHD4, CCDC82, CCDC88C, ASPHD2, CECR7, CALB1, BPGM, ANKRD49, CENPQ, BRK1, ADAR, SLIRP-OT1, AGA, ADRA1A, ANAPC4, BIK, CDS2, BMX, CENPB, ABLIM3, ABCC5,
ADRB3, C21orf58, CAMKK1, C10orf53, ANPEP, ANKRD20A11P, ANK1, AP1S2, C22orf31, ARRB2, BAG5, TMEM266, CCDC28A, ANKRD18DP, AIF1L, AVL9, C5orf22, ARHGAP12, CCKBR, CCDC40, APRT, CA13, CCDC91, ACOT8, CDCA7L,
CDK2, CHLSN, PRMT2IP, CDS1, C8orf74, ACOT2, ACTR1B, C6orf89, CACNA1B, CDC5L, BTBD6, ARHGAP1, AIFM2, TMEM132E-DT, BLVRA, ABTB1, ZNG1C, BCL7A, APEX2, AKR7A3, ADRA2B, CAMKV, BIN3, BIRC5, PRXL2C,
ACLY, CADM3, CCDC181, BRPF3, CCZ1B, ABCC10, DORIP1, APOBEC3C, BANF2, ABI2, AGR2, CELF6, CAMP, ACTA1, CCND3, APOBEC3B, C9orf40, CCDC68, BCL2L14, ATP2C1, AEBP1, BUB1B, ANKRD34A, B3GAT3, VXN,
ALKBH7, MEIOC, AGBL2, ATF7, BLOC1S5, CCDC134, ACAD9, C8orf33, CCDC62, CAGE1, ANO8, BCO1, AKR1B10, ANKRD29, ADAM32, ALDH5A1, B9D1, ABCB7, CDC6, AS3MT, CIMIP2C, CEP19, CARD16, ANKRD26, PLEKHG7,
ARID4B, AKAP9, BLOC1S2, CCDC9, FMC1, BORCS7-ASMT, ANKMY2, C18orf63, CALCOCO2, CCDC86, CEP128, CELSR2, BDKRB2, CDCP2, CC2D1B, ADCY3, ATE1, ATG14, AGMAT, B3GNT1, AHDC1, ATF6, SELENOH, C20orf96, ADAMTS9,
MIR1915HG, BSPRY, ABTB3, CASP8, ARRDC1-AS1, ARL6IP6, CAMKK2, C1R, BCL2, ABRACL, C2CD2L, ABI1, ARL13B, CAPRIN2, C9orf85, BTN2A1, CACYBP, CAPN8, ALX1, ANKRD13A, CCNJL, CAMK4, CD81, CCDC28B, ATG4B,
ABCC8, AKR7L, ANKHD1, ALDH3A2, ASB13, APOC1, C12orf71, ABHD14B, ADAM17, ARID5B, APBB2, ABHD17B, BAMBI, BMPER, CCDC42, AMN1, ANKMY1, CCDC34, ANKRD13C, CARF, AKR1E2, ATP6AP2, C1orf198, C1orf226, ADAMTS3,
ATG9A, BCL3, CCK, ADGRB2, ALDH1A2, CAPN15, ARMC2, BSDC1, SGF29, ACSL3, C1orf74, AGAP2, ADAMTS2, ANXA8L1, ARL6IP4, ARMC7, CASP6, AOX1, GRK2, ATRN, CCDC97, CABCOCO1, ATP4B, CACUL1, CATSPERT,
BET1, CDC45, SPMAP1, AGPAT4-IT1, ARPC1B, ANKRD12, ACE, SPMIP3, ABCA17P, APLP2, DEUP1, ADRA1D, BTF3P11, BACH2, TWNK, CDYL2, ASCC1, ASCC2, ALKBH5, FIMP1, ADCK5, BRD7, CEP290, ADAM11, DOCK8-AS1,
AGO3, ARRDC3, ACHE, ATP7B, BCKDHB, CDH11, VPS50, ANKFY1, B4GALT4, C9orf72, INTS13, AP3S1, ARL16, AURKAIP1, CEBPG, C1orf122, ANKRD50, ILRUN, ABR, AJM1, ARFGEF2, ARPIN, CLMB, ANAPC7, CALHM2,
ACSL4, CA10, AP1G1, AARSD1, ADCY9, ABHD2, AGPAT4, AFTPH, GPAT4, FNDC11, DMAC2L, CDPF1, CA7, ARMH3, AGBL5, AMACR, CDK20, CA5BP1, C6orf52, ARMC9, ADAM8, ACTL10, ALS2, ARHGEF40, CDH3,
APPL1, BIRC6, BECN1, BANK1, CCDC93, ZNG1F, ACBD5, AP1G2, ADRA2A, AMIGO3, ARHGEF16, VPS35L, CCZ1, CABP1, CD2AP, BHLHE23, ARL8A, AGBL4, SHLD1, LINC02913, ARL2-SNX15, B4GALT7, ATF3, AK1, CDKN2D,
CCBE1, ARMC1, C19orf53, GATD3, CBFA2T2, ANKRD36BP2, CEP120, AFAP1-AS1, BCAM, ABCD3, ARHGEF12, CDADC1, ANAPC10, CCDC73, AMER1, ACAA1, ANKRD54, ASXL2, ATP6V1E1, BIN1, BACE2, AMFR, BEX2, BBS5, CFAP65,
BBS7, ARHGDIB, ARL6IP1, ARHGEF6, BTAF1, ARHGAP11B, BNIP3, ALDOA, BTN1A1, ARSB, ANXA9, C19orf33, BCAS2, ADAT3, APPBP2, NOPCHAP1, CCDC9B, CACNA2D1, CAP2, CCDC106, ATP5PD, TMEM250, AMZ1, CD63, APOM,
BATF3, CDC14B, C2CD4B, CASKIN1, BCAS3, CC2D2B, C8orf34, APOOL, CD14, CD164L2, ADIG, CBX3, GPAT3, CALM3, INAVA, BAG2, CALD1, CAT, ALG1, BCKDHA, C22orf23, BRMS1, BMP3, C10orf95, CDK13,
ARHGAP19, ARMCX2, C1orf105, EPOP, CAMK1, CCDC140, BOLL, ADK, ARL17A, ADGRA3, AMPD2, CDK16, CDC42BPG, ADRA2C, PIERCE1, ERG28, BTF3, CCDC186, CBS, APLF, CEMIP, CACNB1, S1PR3, CARS1, ARHGAP20,
CAPZA2, ABCA5, KPLCE, C1QBP, CDIP1, ABL2, C11orf68, ARRDC4, ABI3BP, ARRDC1, ZNF22-AS1, CARHSP1, KYAT1, ABCC1, ATP5IF1, APOL6, C3orf38, ATAD3B, C8orf48, CARNMT1, BMP2K, ATP6V1C2, CDON, AUH, AVPR1B,
ADAM28, ADGRF1, BTBD2, ATP1B2, BCL2L11, CPLANE1, CEP104, AVPR1A, ALMS1, CYBC1, DEMA1, ABTB2, BMPR1A, ACADM, CCNYL1, ARRB1, CFAP68, B3GNT3, AGPAT3, BAIAP3, CHCT1, AFG3L1P, ACAN, CDIPT, ATXN3,
BBS12, ACIN1, ANKRD39, C19orf47, YWHAH-AS1, ANKRD6, BRCA2, ABHD12, CFAP263, APMAP, ATP5PO, CDCA2, ACBD3, ATAD2, COA8, ANKRD44, CDC37, CCDC14, APOC1P1, CASC3, ARHGEF4, ARMCX6, CAPZA1, AGTRAP, ARL9,
MAPDA, BAD, AHSA2P, CD160, ACYP1, ADCK1, CDH10, AK8, CEP41, ANKRD36, DGLUCY, AHI1, CCNE1, C1orf87, CABYR, CCPG1, ANAPC11, CASP3, CEP162, C2CD4A, AGPAT2, BCL11A, C6orf120, C1RL, AMDHD1,
ASXL3, CDC27, STUM, C5orf15, AEN, BCS1L, ADD1, ATP6V1G2, MACIR, INTS15, TEKTL1, CEP170B, BTBD9, TMEM268, ANKRD34B, ATP1A2, FAM120A2P, ANGPTL2, BRINP3, AMER2, ATP6AP1, AKAP11, ANXA4, UQCC4, BACC1,
AP3M1, ARID3A, C11orf71, CCDC24, ABCA1, CDC14A, ANKRD20A2P, APH1B, ARL6, APOD, ATP8A1, ATG5, ATG16L2, APH1A, DNAI7, C1RL-AS1, CEP152, C11ORF48, ARSD, ADAM22, CAMKMT, ADGRE2, C8G, ACAD11, MAB21L4,
CCDC152, BID, CASZ1, C8orf44-SGK3, ALDH6A1, BMERB1, BHLHE22, AGO1, IFTAP, SNHG28, ATP9B, CEBPD, ALG11, BLNK, ANXA2R, AKAP8, CD151, AQP11, AKAP1, ADGRD2, CCDC38, CD274, FAM241B, ANO1, BTN3A2,
CCDC112, AADAC, CDC42BPB, CCDC22, CACNA2D3, APLN, CDC42EP1, ADAMTSL3, ANKRD20A5P, ATP5F1E, CCDC102A, ARID4A, GOLM2, ALDH9A1, CBFB, AKTIP, CLBA1, CACNA1A, ABL1, ARAP1, CANX, ACSF2, BCAN, ADAMTS17, CCDC15,
ADCY4, C2orf76, CASP1, ARID1A, TSLIG2, AFAP1, DMAC2, BRWD1-AS1, CBLL1, ABCE1, C2orf15, BUD13, BRAT1, CADM1, ARFRP1, C2CD4C, CBX1, C1orf115, FAAP100, CCDC102B, C3orf70, C5orf24, ANO2, LTAP1, ANO5,
ATP5F1B, ACO2, B3GNT2, COQ8B, PHAF1, BBS4, APC, CDC7, BZW2, ANKRD37, CELA3A, AURKA, ZNG1A, CAMK1D, ANAPC2, CD302, ANXA6, CFAP299, C1QTNF6, AK3, PAXX, ANKRD20A4P, CATSPERD, ATOH8, CEMP1,
CA5B, ADAM23, ABHD17C, ATP11C, BTN3A1, MYG1, BMP7, CCAR1, ANAPC1, ARID3B, APCDD1L, AASS, B9D2, SPRING1, CCSAP, APLP1, BCAS4, CELSR3, ALAS1, CARD11, B3GLCT, FYB2, CARINH, CENPI, DNAAF8,
CSTPP1, ABCA6, ALG10, AMMECR1L, BGN, ARL14, AGTPBP1, BRD1, CBX5, CCNI, CDKL2, BCL7C, ANKUB1, CCDC85C, ALX4, CBLN1, ANKRD19P, CDK5RAP2, ASB7, ABCA13, CASR, BEX1, ASXL1, ZNG1B, AJAP1,
ACER2, ADAMTS16, ADAM10, ACTR8, BTC, C17orf107, CD99L2, DNAAF19, CD47, AANAT, BUB1, BIVM, CD38, ABHD3, AMPD3, CENPW, ACOT4, CEP15, ATP5ME, BNC2, CBX7, ANKRD9, ACP6, ARID1B, ASAH1,
AMBRA1, CCDC74A, AP3B1, AURKB, ATIC, LINC02915, AP3D1, CACNG2, ALKBH6, BAZ2B, B3GALNT2, ARL14EP, RTRAF, ARHGEF26-AS1, CCDC142, C9orf50, AP1M2, B3GAT2, AGFG2, BDKRB1, AKR1D1, NOCT, AKT1, MCUB, ZFTA,
CA4, CCDC170, ARHGAP40, QNG1, ANO6, BBOF1, ADGRF4, C20orf144, BANF1, C4orf46, CCDC87, ATP5MC1, BAIAP2L1, CDK17, BHLHE41, ADAMTS18, CDAN1, B4GALNT4, AP2B1, BNIP2, AP4B1, CEP131, CAP1, CCND1, BICD2,
ATF1, NKAPD1, BCAT2, ACBD7, AAMP, TLE5, CAPZB, CANT1, B3GNT4, ABLIM2, BORA, CFAP298, BOLA3, ARHGDIG, AVPI1, ARHGEF7, CAMTA2, ALG12, ABHD15, BAHD1, ADO, C1QL2, FIRRM, CCDC110, ASCL2,
AQP4-AS1, AMER3, ABCB10, ARMC8, CBLN3, ACYP2, AK4, CCDC159, BEGAIN, ARHGAP26, TRMO, ANKRD16, BEND3, CCSER2, AGPAT1, ASH1L, BTG4, CDH7, CENPN, BAALC-AS2, ADM2, CCT7, CCNH, ADGRG5, CCDC163,
B4GALNT3, AKR1B1, ADGRL1, BTN2A3P, ARMC6, C17orf58, ADAMTS6, AP5S1, BSN, CD74, BET1L, ATP5MC3, B3GALNT1, CCDC126, BOK, CCDC169, C14orf93, CABP7, BAG1, ARFGEF1, ATP5MC2, CDH15, CDNF, ARHGAP8, AP3B2,
MISO1, ARHGAP31, AARD, ANKRD17, CEP126, CIROZ, BBS1, ATOH7, BASP1, CENPS, CDK19, FSAF1, AKAP17A, NAXD, ANKRD11, B3GALT6, ANGPTL5, ACOT7, C2CD4D, LINC03042, AIP, C3orf62, BLZF1, HDHD5-AS1, ACCS,
AASDH, JHY, ARHGEF11, ANKRD10, ASPM, BTD, BHLHA15, ARHGEF10L, ACAT1, CDKN1C, CCDC137, CD320, AP2M1, ALOX15B, ARF5, IHO1, CALHM3, CAAP1, ANGPT1, ATF7IP, CDC25C, CD34, CENPF, CCNA1, ARHGEF38,
ALPL, CA14, ATAD3A, BRME1, BEX5, CABLES2, CENPV, ARID3C, ADCY5, ARMCX5, BMP6, APOE, FAM241A, CCDC13, ANKRD27, EMSY, CDC16, C16orf95, C12orf75, APBB1, CCDC184, ADGRF5, CCDC83, BCDIN3D, ATG2A,
SLF1, LINC02875, ANG, ANO9, BMS1P4, BFSP1, BTF3L4, C1orf52, ACOT1, ACTR3C, CCNI2, CBY1, ADSS1, CD99P1, ADGRB3, ALK, CAB39L, ARSA, ATG3, ADAT1, ANKRD28, BCL11B, RBIS, CCDC60, ASAP2,
ABO, AKR1C6P, ACTB, YJU2B, PGGHG, ACP5, AIDA, CALY, AKAP8L, CARD17P, ACSS3, BEX4, AKR7A2, ACACA, AGAP11, ANKRD35, CCDC80, CCNB1, APIP, ATXN7L2, CARD8, CCDC71L, AGO4, CDK5R2, CDK10,
VMA22, CCDC171, ABCD1, CAPS2, A2M, BAG4, ARL5A, CARS2, C15orf61, ARIH2OS, ALOX15, ARHGAP4, ARHGDIA, HPF1, ANK2, C4orf33, ADGRF2P, ALOX12B, CEP170, AADAT, C9orf43, SPINDOC, ABCA11P, BRMS1L, ARHGEF9,
ADAM12, ANKZF1, CA12, AGO2, ART5, ADAT2, APBA1, AK9, ANAPC16, ATP6V0D1, ACTN2, BCL2L13

Gene set: H3K4me2_mammary epithelial cell_hg19_1
